syntrophin complex (GO:0016013)
Homo sapiens, miEAA, GO Annotations indirect mature

microRNAs (43):
hsa-miR-3671, hsa-miR-23b-3p, hsa-miR-23a-3p, hsa-miR-7977, hsa-miR-297, hsa-miR-513c-3p, hsa-miR-9-3p, hsa-miR-155-5p, hsa-miR-19b-2-5p, hsa-miR-8068, hsa-miR-2681-5p, hsa-miR-567, hsa-miR-6499-3p, hsa-miR-19a-5p, hsa-miR-2052, hsa-miR-130a-5p, hsa-miR-548c-3p, hsa-miR-186-3p, hsa-miR-147a, hsa-miR-513a-3p, hsa-miR-19b-1-5p, hsa-miR-21-5p, hsa-miR-511-3p, hsa-miR-23c, hsa-miR-146a-5p,
hsa-miR-31-5p, hsa-miR-4455, hsa-miR-6849-3p, hsa-miR-5010-3p, hsa-miR-3606-3p, hsa-miR-4446-5p, hsa-miR-6867-5p, hsa-let-7b-5p, hsa-miR-520h, hsa-miR-124-3p, hsa-miR-16-5p, hsa-miR-520g-3p, hsa-miR-561-3p, hsa-miR-574-5p, hsa-miR-3973, hsa-miR-223-5p, hsa-miR-2113, hsa-miR-6818-5p
